MP_ABNORMAL_BLOOD_PH_REGULATION
Mus musculus, MSigDB 2026.2.Mm, Mammalian Phenotype Ontology

anomaly in the function of the buffer systems of the blood in combination with the respiratory and renal systems that control the relative acidity or alkalinity of the blood, as measured by the concentration of the hydrogen ion

Exact source: MP:0003027

Members (14):
- Ednrb (endothelin receptor type B)
- Cacna1c (calcium channel, voltage-dependent, L type, alpha 1C subunit)
- Car2
- Slc9a3 (solute carrier family 9 (sodium/hydrogen exchanger), member 3)
- Clcnkb (chloride channel, voltage-sensitive Kb)
- Mmut (methylmalonyl-Coenzyme A mutase)
- Slc26a7 (solute carrier family 26, member 7)
- Edn2 (endothelin 2)
- Klhl3 (kelch-like 3)
- Sod2 (superoxide dismutase 2, mitochondrial)
- Ryr1 (ryanodine receptor 1, skeletal muscle)
- Slc4a1 (solute carrier family 4 (anion exchanger), member 1)
- Wnk4 (WNK lysine deficient protein kinase 4)
- Slc4a4 (solute carrier family 4 (anion exchanger), member 4)
